Organism: Sus scrofa
Source: Gene Ontology annotations
Aspect: biological process
Evidence codes: IEA electronic annotation

Genes annotated directly (1):
- ADRB1 (adrenoceptor beta 1): involved in, IEA

GO term: positive regulation of heart rate by epinephrine-norepinephrine
The process in which the presence of epinephrine or norepinephrine in the bloodstream activates, maintains or increases the rate of heart contraction.
Identifier: GO:0001996
Synonyms: positive regulation of cardiac contraction rate by epinephrine-norepinephrine; positive regulation of heart contraction rate by adrenaline-noradrenaline; up regulation of heart contraction rate by epinephrine-norepinephrine; up-regulation of heart contraction rate by epinephrine-norepinephrine; upregulation of heart contraction rate by epinephrine-norepinephrine
Parent terms: is a positive regulation of heart rate; part of positive regulation of blood pressure by epinephrine-norepinephrine
